# PMC7772531-mmc1.xlsx-DOWN LGG - UP ACBRI371-Nicotine Addiction

Organism: Homo sapiens
Source: Enrichr library Rummagene signatures
Set type: gene sets mined from supplementary tables of open-access papers
Resource: https://rummagene.com/

Labelled up (14):
CACNA1B, GABRA1, GABRA2, GABRA4, GABRA5, GABRB1, GABRB2, GABRG1, GABRG2, GRIA1, GRIA2, GRIA3, GRIA4, GRIN2B

Study: PMC7772531
